# autosomal dominant intellectual developmental disorder 21

Organism: Homo sapiens
Source: Alliance of Genome Resources disease annotations
Evidence codes: IAGP association of genotype and phenotype; IEA electronic annotation

An autosomal dominant intellectual developmental disorder that has material basis in an autosomal dominant mutation of the CTCF gene on chromosome 16q22.1.

Associated genes (2):
- CTCFL (CCCTC-binding factor like): implicated via orthology, IEA based on CTCF (Dme)
- CTCF (CCCTC-binding factor): implicated, IAGP | implicated via orthology, IEA based on CTCF (Dme)

Identifier: DOID:0070051
Synonyms: autosomal dominant mental retardation 21; autosomal dominant non-syndromic intellectual disability 21; CTCF-RELATED CONDITION; CTCF-RELATED DISORDER; CTCF-RELATED NEURODEVELOPMENTAL DISORDER; INTELLECTUAL DISABILITY-FEEDING DIFFICULTIES-DEVELOPMENTAL DELAY-MICROCEPHALY SYNDROME
Parent terms: is a autosomal dominant intellectual developmental disorder
